# deaminase activity

Organism: Macaca mulatta
Source: Gene Ontology annotations
Aspect: molecular function
Evidence codes: IBA biological aspect of ancestor; IEA electronic annotation

Catalysis of the removal of an amino group from a substrate, producing a substituted or nonsubstituted ammonia (NH4+/NH2R).

Genes annotated directly (2):
- LOC698724 (2-iminobutanoate/2-iminopropanoate deaminase): enables, IBA
- A0A1D5R7M5: enables, IBA

Genes annotated directly: enables, IEA (6):
ADA MAPDA ADA2 AMPD2 AMPD1 AMPD3

Further genes annotated to more specific terms (23):
ADAD1, ADAD2, ADAR, ADARB1, ADARB2, ADAT1, ADAT2, AICDA, APOBEC1, APOBEC2, APOBEC3A, APOBEC3B, APOBEC3G, APOBEC3H, CDA, CDADC1, DCTD, GDA, GNPDA1, GNPDA2, LACC1, RIDA, ZBP1

Identifier: GO:0019239
Parent terms: is a hydrolase activity, acting on carbon-nitrogen (but not peptide) bonds
Child terms with annotated genes: double-stranded RNA adenosine deaminase activity (6); adenosine deaminase activity (14); cytidine deaminase activity (9); dCMP deaminase activity (2); glucosamine-6-phosphate deaminase activity (2); dCTP deaminase activity (1); guanine deaminase activity (1); 2'-deoxyadenosine deaminase activity (1); adenosine-phosphate deaminase activity (3); 2-iminobutanoate/2-iminopropanoate deaminase activity (2)
